Organism: Sus scrofa
Source: Gene Ontology annotations
Aspect: biological process
Evidence codes: IEA electronic annotation; ISS sequence or structural similarity

Genes annotated directly (2):
- TCF21 (transcription factor 21): involved in, ISS
- WT1 (WT1 transcription factor): involved in, ISS

Genes annotated directly: involved in, IEA (13):
- ARG2 (arginase 2)
- BMP7 (bone morphogenetic protein 7)
- CER1 (cerberus 1, DAN family BMP antagonist)
- CRLF1 (cytokine receptor like factor 1)
- OSR1 (odd-skipped related transcription factor 1)
- ROBO2 (roundabout guidance receptor 2)
- SFRP1 (secreted frizzled related protein 1)
- SLIT2 (slit guidance ligand 2)
- SMAD2 (SMAD family member 2)
- SMAD5 (SMAD family member 5)
- SMAD6 (SMAD family member 6)
- SMAD7 (SMAD family member 7)
- TGFB1 (transforming growth factor beta 1)

Further genes annotated to more specific terms (17):
- GDNF (glial cell derived neurotrophic factor)
- FGF1 (fibroblast growth factor 1)
- GPC3 (glypican 3)
- PAX2 (paired box 2)
- KIF26B (kinesin family member 26B)
- FOXD1 (forkhead box D1)
- GATA3 (GATA binding protein 3)
- HES1 (hes family bHLH transcription factor 1)
- WNT11 (Wnt family member 11)
- GREM1 (gremlin 1, DAN family BMP antagonist)
- TMEM59L (transmembrane protein 59 like)
- FOXJ1 (forkhead box J1)
- SOX9 (SRY-box transcription factor 9)
- HS3ST3B1 (heparan sulfate-glucosamine 3-sulfotransferase 3B1)
- HS3ST3A1 (heparan sulfate-glucosamine 3-sulfotransferase 3A1)
- LHX1 (LIM homeobox 1)
- BMP2 (bone morphogenetic protein 2)

GO term: ureteric bud development
The process whose specific outcome is the progression of the ureteric bud over time, from its formation to the mature structure.
Identifier: GO:0001657
Parent terms: is a mesonephric tubule development
Child terms with annotated genes: metanephric part of ureteric bud development (1); ureteric bud morphogenesis (16); mesenchymal cell proliferation involved in ureteric bud development (2)
